# DG(20:0/0:0/22:5n6)

Organism: Homo sapiens
Source: Harmonizome dataset HMDB Metabolites of Enzymes
Set type: metabolite
Association: protein-metabolite associations by manual literature curation
Measurement: association by literature curation

Genes (108):
ROCK2, UNC13C, RAPGEF2, UNC13B, PRKD1, PLPP1, ARHGAP45, LIPE, SGMS2, RAF1, PLCB1, RASGRP1, PNLIPRP3, PLCH1, CDC42BPG, TRPC7, CDIPT, PITPNM1, DGAT1, PLCG1, PNLIPRP2, PNPLA3, ARAF, DGAT2L6, CEL,
CDS2, PLCB2, RASGRP2, AWAT1, RASSF1, PLCH2, ROCK1, RASGRP4, PRKCE, PLCB4, TRPC6, DGKE, CHPT1, GMIP, CDS1, PLCZ1, PLEKHM1, SGMS1, PNPLA2, PRKCI, DGKD, PNLIPRP1, LPL, DGKI, LIPF,
STAC3, PCYT1A, TNS2, MOGAT2, TRPC3, ARHGEF2, DAGLB, PLCD4, PRKCA, AKAP13, PNLIP, VAV2, UNC13A, MOGAT1, PRKCD, PLEKHM3, MYO9B, PRKCB, DGKG, PGS1, GAL3ST1, AGK, BRAF, ARHGEF28, PLPP3,
DGKB, CDC42BPA, CDC42BPB, AWAT2, PNPLA4, KSR1, PLCE1, PLCD1, PRKCQ, SLC27A1, KSR2, ARHGAP29, DGKK, DGKA, PLCD3, DGKQ, CIT, PLPP2, LIPG, DGKH, DAGLA, PLCG2, PRKD2, DEF8, PRKCH,
LIPC, VAV3, DGAT2, PRKCG, PLCB3, PRKCZ, PRKD3, MOGAT3

Link: http://www.hmdb.ca/metabolites/HMDB56080
